Set: PMC8285542-41467 2021 24656 MOESM4 ESM.xlsx-Sheet1-The Genes Positively Or Negatively Correlated With TP63 In SCC TP63
Species: Homo sapiens
Database: Enrichr library Rummagene transcription factors
Study: PMC8285542
Set type: gene sets mined from supplementary tables of open-access papers
Resource: https://rummagene.com/

Genes (218):
MAPRE3, DMRT2, SLC25A48, GAST, GSTM3, OSGIN1, TSKU, EID3, IMPA2, TMEM14A, PKP1, CES1, HAP1, TMEM44, CYP4F2, DIPK2A, ODC1, KLRG2, SCN9A, FOXE1, TNK2, VANGL2, KLHL13, TMPRSS4, CHODL,
GJA3, TP63, PRKY, KCNH1, EPHX1, SAMD12, CORO2A, DMRT3, GPAT3, ZNF367, ADAM23, DPF1, SRRM3, FST, CCL26, KLF5, UGT1A10, NQO1, ALG3, DZIP1L, ABCB6, FXYD3, LRRC38, CXCL14, CACNA2D3,
KCNG3, CHST7, KRTAP4-1, CEP97, SLC7A11, MDGA1, ZNF280C, NMNAT3, UGT1A7, CCDC177, CCDC190, DMTN, ACKR3, MCM2, GOLIM4, UGT1A6, DSC3, ABHD6, SLC47A2, GLI1, B4GALNT3, G6PD, GPC3, ASCL2, CYP4F3,
WNT3A, PIR, DUSP9, CES1P1, SOX2, CFAP251, RAB15, RNF168, C1QTNF12, CYP2S1, SLC35G1, MEGF9, TSPAN7, GCLM, RIMBP2, NXPE3, GPX2, RAB6B, B4GALNT1, LGI3, FADS1, ZNF703, KCNS3, CABYR, ACAP2,
CA12, NTRK2, NKX1-2, SACK1F, PGAP4, SRXN1, PYCR2, CLDN20, ALDH3A1, TUFT1, GPC1, HOXA7, PANX2, CBR1, SOX13, CEP19, PTCH1, JAKMIP3, COA6, AKR1C2, WNT7B, LRP8, P2RY1, TENM4, PCYT1A,
PPP2R5A, PTGR1, B4GALT4, TFRC, BMP7, TALDO1, SAPCD2, CHST1, DIRAS2, ALDH3A2, CARMIL3, TMEM116, HR, SYK, SLC15A2, UGT1A8, GAA, S100A5, PTDSS1, SDK1, ZBTB7C, FREM2, ADPRHL1, ARTN, PRDX1,
AKR1B15, RFC4, CYP4F11, CYP4F12, FGFBP1, OTX1, TM4SF1, UGT1A9, SLC7A8, CHRNB4, TBX20, AKR1B10, SLCO3A1, BDH1, ECT2, NAP1L2, AKR1C3, SLC1A4, ATP1B3, STRBP, MRAP2, WNT2B, WNT9A, GCLC, CASTOR2,
ABCC1, GLI2, PGD, TKT, USH1G, GSTM4, NAV1, SLC47A1, GSTM2, AKR1C4, ME1, LMO1, ADH7, CILK1, RAP1GAP, ABHD4, NHERF1, UST, SOST, ABCC5, TXNRD1, MFHAS1, KRT33A, EPCAM, GABRE,
AKR1C1, ABCC3, PRKX, TMEM37, RIT1, WNT5A, NCEH1, GSR, SLC27A2, KIAA0319, CYP26A1, CASTOR3P, UGDH, PFN2, SLC4A11, BCL11B, ABHD2, PC
